Organism: Drosophila melanogaster
Source: Alliance of Genome Resources curated wild-type expression

Genes expressed here (3):
- abd-A (abdominal A): (embryonic stage 16, immunohistochemistry) PMID:17437999
- Abd-B (Abdominal B): (embryonic stage 16, immunohistochemistry) PMID:17437999
- Ubx (Ultrabithorax): (embryonic stage 16, immunohistochemistry) PMID:17437999

Further genes annotated to more specific terms (7):
Gr28a, Gr28b, Gr33a, Gr89a, Ir56a, Ir76b, pdm3

Structure: larval tracheal innervating neuron
Multidendritic neuron with dendritic branches that run along the trachea (Bodmer and Jan, 1987). Some of these cells respond to carbon dioxide (Huckesfeld et al., 2021).
Identifier: FBbt:00005214
Synonyms: larval TD neuron; larval tracheal dendritic neuron; respiratory state sensory neuron; respiratory state SN
Parent terms: is a larval multidendritic neuron
Child terms with annotated genes: larval abdominal ventral multidendritic neuron v'td1 (4); larval abdominal ventral multidendritic neuron v'td2 (6)
